ZNF676 (zinc finger protein 676)
Homo sapiens, ChEA3 tissue library, muscle

Content: genes co-expressed with the factor in samples of this tissue

Co-expressed genes (300):
DNAAF6, RP11-10F11.2, RP11-252I13.1, DDX6P2, RP11-613H2.2, RP11-340I6.5, ZNF725P, FBP2P1, PPP1R12BP2, PGK2, EIF4BP1, UBA52P7, NPM1P17, CH17-262O2.2, RGPD4, FABP3P2, PPP1R12BP1, TPI1P4, RP11-429P3.2, RPL5P14, RPL7AP65, RP11-40G16.1, TPT1P13, HNRNPA1P25, ST13P20,
HNRNPA1P20, GYG1P1, RP11-90H3.1, LDHAP1, HSPD1P8, LDHAP2, NBPF17P, GAPDHP59, RPSAP1, RP11-54I5.1, EIF3LP1, GAPDHP31, DHX9P1, ADGRF5P1, PHKG1P1, ST13P19, PUDPP2, EEF1GP2, RP11-39C10.1, RP11-466F5.6, GAPDHP20, AC133644.3, GAPDHP21, GAPDHP27, RP11-219G10.1,
YWHAEP1, RPL23AP52, NPM1P19, CHCHD2P6, CTB-47B8.5, TPT1P11, RP4-604A21.1, GYG1P3, RP11-278L15.6, GAPDHP66, NPM1P18, IPO7P2, MORF4, FEM1AP4, PSMA6P1, FTH1P21, RP11-451F14.1, NPM1P12, RP11-638I2.10, RP11-413E6.11, HSPB1P2, GAPDHP58, EEF1DP1, TCP1P1, ZNF519P3,
RPL23AP6, RP11-213G2.5, ESPNP, AC010150.1, NPM1P42, EIF4BP2, RPSAP45, MAGEB3, VDAC1P10, RPS6P2, HNRNPA3P7, RPL7AP26, RPL23AP25, CTD-2086L14.1, EIF3LP2, VSX1, G6PC1, MYL12AP1, HNRNPA1P62, RPL7P36, HNRNPA1P47, HNRNPKP2, NPM1P6, RPL7P8, ASMT,
CTB-33G10.1, ZNF728, RPSAP43, HSPD1P5, RPL7P49, GAPDHP71, SERBP1P3, RPL7AP66, RP11-69M1.3, ATP5F1BP1, ILDR1, RP11-12M9.4, RP11-603K19.1, PRDX3P2, RP11-677N16.1, HNRNPA1P68, AP004289.1, RP11-534L20.4, NCOR1P1, TNPO1P3, BMS1P12, RP11-1072C15.1, SEC14L4, AC011242.5, HMGB1P24,
ATP5F1AP7, ST8SIA6, EIF4BP6, RP11-397E7.1, HNRNPA1P59, AC083873.4, HMGB1P21, RPL6P2, RP4-738P11.3, AQP6, RP11-553N16.1, AC009060.2, TUBBP10, RPS7P8, AC019109.1, LDHBP1, RP11-463O9.1, RPL24P8, RP3-445O10.1, AC091633.2, RP11-697N18.1, EEF1A1P3, CD300LD, RP11-820K3.3, TBC1D27P,
RPL9P7, MORF4L1P1, AC105052.1, MYL12BP1, RP11-244E17.1, FTH1P20, RP11-462L8.2, HNRNPA1P49, NPM1P33, VDAC1P2, RP11-234N17.1, ST13P15, ZNF727, RPS4XP7, RP1-89D4.1, RPSAP54, HMGB1P10, BNIPL, IAPP, RPL23AP32, PLEKHS1, HSPD1P6, ARGFXP2, BCORP1, RPL23AP48,
TPI1P3, RP11-627K11.1, RP11-153M3.1, NPM1P26, TMPRSS11B, DMBT1L1, IRGM, RP11-483G21.3, NUCLEOLINP1, RP11-472I20.5, HSP90AB7P, SLC36A3, CH17-53B9.2, GAPDHP74, BMS1P21, EEF1B2P1, CTC-281F24.2, ACTG1P20, RPS4XP14, RP11-77H9.1, RPL7P52, AC096664.1, CAGE1, LINC03042, AC027612.3,
RPSAP14, RPL23AP69, ABCC11, HNRNPA1P36, RP11-92K2.2, CTD-3214H19.12, RPS4XP13, CTC-539A10.7, BNIP3P28, CTD-3105H18.18, RPL7P26, RNF222, ANKRD55, AC096664.2, PARP1P1, RPL23P2, C11orf65, CTB-52I2.4, HSPB9, EEF1DP5, PRLHR, SNTN, RPS4XP1, HNRNPA1P14, AC079834.1,
ASZ1, HSP90AB3P, NPM1P37, YBX1P10, SNTG2, AKR1D1, RP1-273G13.1, RP11-1H15.1, SERBP1P6, RPL23AP97, POTEH, RP11-29H23.5, RPL35P1, RPL5P4, TNXA, RPL7P11, RP11-52B19.10, MKRN2OS, PRR27, HSPA9P1, RP11-64K12.1, INSL3, ST13P13, FTH1P7, AC010412.1,
AC022405.1, TPM4P1, BTF3P12, TPT1P10, RP11-133N21.7, RP4-764D2.1, HADHAP1, RP11-280O24.3, ATP5PDP4, EIF4BP5, AC105339.1, SPATA31A7, RP11-744H18.1, RP11-346M5.1, RPL7AP34, TPT1P5, RP11-404P21.8, RP11-295P9.2, RP11-643G16.4, RP11-467H10.1, ZNF257, HNRNPLP2, RIPPLY3, EEF1A1P30, ADAMTS7P4,
HMGB1P14, RP11-771F20.1, YWHAEP5, HSPD1P1, EEF1B2P7, GAPDHP25, TMPRSS12, RP11-577H5.1, ATP1B1P1, SERPINB10, ZNF157, ERICH3, RP11-516A11.1, GAPDHP65, HOATZ, RPL21P135, RP11-927P21.5, EEF1A1P25, EEF1A1P29, HMGB1P8, RPL35P2, ANKRD62, PRAM1, UQCRBP1, HNRNPA1P16
